# macrophage apoptotic process

Organism: Xenopus tropicalis
Source: Gene Ontology annotations
Aspect: biological process
Evidence codes: IBA biological aspect of ancestor

Any apoptotic process in a macrophage, a mononuclear phagocyte present in a variety of tissues.

Genes annotated directly (1):
- plekho2 (pleckstrin homology domain containing O2): involved in, IBA

Identifier: GO:0071888
Parent terms: is a inflammatory cell apoptotic process; is a myeloid cell apoptotic process; is a leukocyte apoptotic process
